GO term: bile acid nuclear receptor activity
Species: Bos taurus
Database: Gene Ontology annotations
Description: A nuclear receptor activity regulated by a bile acid binding and modulating the transcription of specific gene sets transcribed by RNA polymerase II.
Identifier: GO:0038186
Parent terms: is a nuclear receptor activity
Aspect: molecular function
Evidence codes: IEA electronic annotation

Genes annotated directly (1):
- NR1H4 (nuclear receptor subfamily 1 group H member 4): enables, IEA
